# LIN54 (lin-54 DREAM MuvB core complex component)

Organism: Homo sapiens
Source: ChEA3 tissue library, ovary
Content: genes co-expressed with the factor in samples of this tissue

Co-expressed genes (300):
GSTCD, NUP58, SMARCAD1, ROCK2, MAP4K3, FBXO30, KIF18A, WAPL, KIF15, MTMR6, KIF21A, SMC2, RAD54B, PKN2, CEP295, ASPM, KIF14, BRCA2, KNL1, RBL1, CENPI, TRAPPC8, PARPBP, DNAJB14, COPB1,
DCLRE1A, ERBIN, SLMAP, SCYL2, ESCO2, OSBPL8, YES1, KIF11, RAB3GAP2, STIL, PDS5A, RB1, EXOC5, PTBP3, BLTP3B, IBTK, AQR, LIN9, EIF5A2, MSH3, MIER3, SLK, AASDH, FHIP2A, FKTN,
CEP97, ZMYM2, DNAJC21, CEP55, NCBP1, UBA6, KIF20B, KTN1, FRYL, U2SURP, AGTPBP1, GOLGA4, GAS2L3, RNF6, SASS6, ALCAM, EXOC1, CKAP5, TPP2, CEP135, AHCTF1, CHD1, HLTF, MTDH, DST,
ARFGEF1, TOP2B, RPAP3, RWDD4, BORA, CUL3, NSFP1, TBK1, VPS13A, DIS3, MIS18BP1, HOMER1, CENPE, HECTD2, TOPBP1, NECTIN3, FAM135A, SRFBP1, WDR36, FOXN2, QSER1, OXR1, TDRD7, TOP2A, GPSM2,
ZGRF1, AGFG1, WDHD1, DIAPH3, SMC4, PMS1, YWHAZ, WASHC4, UBR1, SACS, ZNF280C, CLASP2, XPO4, TPR, MED13, DPP8, CSE1L, DNA2, PIK3C2A, PCF11, ECT2, CNOT1, SUZ12, VAMP7, ATAD2,
TRIP12, IPO11, MANEA, KIF2A, ELF2, CDC27, HSPA4, CLTC, FBXO5, ZNF644, SPAST, MASTL, ZNF184, CPAP, LTN1, CKAP2, PIK3R4, SMC3, MYBL1, SMCHD1, CD2AP, ANLN, TTK, G3BP2, B4GALT6,
BOD1L1, API5, NDC1, RLF, SKA3, TOM1L1, CENPF, CCDC18, NUP153, AP3M1, IMPACT, CAPN7, ETAA1, SBNO1, ABHD13, OTUD4, TTC21B, MSH2, KAT2B, MTBP, UTP20, RNASE3, NAA35, HCFC2, HMMR,
SP3, SPAG1, OBI1, ASCC3, ARHGAP11A, ZBTB1, ABCE1, JMJD1C, DZIP3, CLSPN, DEPDC1, ANAPC1, PRKDC, KIF3A, NEDD1, MND1, GTF2I, CEBPZ, G2E3, CRNKL1, IDE, ZBTB6, USP47, FBXW11, CUL2,
SACK1B, TRAPPC11, TMTC3, CEP192, NPAT, SETX, LARP1B, SBF2, PDCD6IP, NDUFAF6, LCA5, ARHGAP12, CAB39, ITSN2, CCDC66, LCORL, IFT88, NUF2, SRPK1, CENPC, SLC25A24, ZZZ3, DEPDC1B, PBRM1, ATP11B,
LRRCC1, NIN, OPA1, NCKAP1, SUV39H2, ERCC6L, ATG3, BBS7, CTDSPL2, CUL5, SEC24B, ACSL3, PAPOLG, GGH, DDIAS, NOC3L, ZNF92, DNAJC13, MCMBP, UBQLN1, POLR2B, CEP120, DDX46, BMPR1A, CCNA2,
IARS1, NCAPG, PTPN11, USP45, LARP4, VEZT, PLCB4, TIGD4, POLE2, TMED7, ALG10, CARNMT1, FAM169A, VCPIP1, SOCS4, NEK1, PHF20L1, ERLIN1, SUPT20H, HNRNPLL, NOL8, SPDL1, PAPOLA, FAM217A, INTS8,
PIK3CA, WASHC2A, BNIP2, RFC1, EDEM3, TAF4B, NUP107, METTL4, CFAP97, RNGTT, CDK8, ORC2, FCHO2, CAND1, ERCC6L2, LARS1, CRYBA1, SF3B1, ATP11C, OR51L1, RANBP2, C17orf78, NBN, ZDHHC20, FZD6
